# CAAX-protein geranylgeranyltransferase complex

Organism: Xenopus tropicalis
Source: Gene Ontology annotations
Aspect: cellular component
Evidence codes: IBA biological aspect of ancestor; IEA electronic annotation

A heterodimeric enzyme, composed of an alpha and a beta subunit. Participates in the post-translational C-terminal modification of several small GTPases, allowing their targeting to the membrane.

Genes annotated directly (2):
- fnta (farnesyltransferase, CAAX box, subunit alpha): part of, IBA
- pggt1b (protein geranylgeranyltransferase type I, beta subunit): part of, IEA; IBA

Identifier: GO:0005953
Parent terms: is a intracellular protein-containing complex; is a transferase complex
